Set: Fascia
Species: Homo sapiens
Database: Enrichr library Jensen TISSUES
Set type: genes or proteins expressed in a tissue or cell type
Resource: http://tissues.jensenlab.org/

Genes (23):
- ABRA (actin binding Rho activating protein)
- ADAMTS14 (ADAM metallopeptidase with thrombospondin type 1 motif 14)
- ALKBH1 (alkB homolog 1, histone H2A dioxygenase)
- CA4 (carbonic anhydrase 4)
- CAGE1 (cancer antigen 1)
- CCNF (cyclin F)
- CD34 (CD34 molecule)
- CREB3L2 (cAMP responsive element binding protein 3 like 2)
- EVC2 (EvC ciliary complex subunit 2)
- F2 (coagulation factor II, thrombin)
- FBN1 (fibrillin 1)
- IRAK1BP1 (interleukin 1 receptor associated kinase 1 binding protein 1)
- KLK3 (kallikrein related peptidase 3)
- LAX1 (lymphocyte transmembrane adaptor 1)
- MSLNL (mesothelin like)
- MYRF (myelin regulatory factor)
- NOTCH1 (notch receptor 1)
- PRR3 (proline rich 3)
- PVR (PVR cell adhesion molecule)
- SHC4 (SHC adaptor protein 4)
- SIRPA (signal regulatory protein alpha)
- TBPL1 (TATA-box binding protein like 1)
- TTC24 (tetratricopeptide repeat domain 24)
